GO term: anaerobic glycerol catabolic process
Species: Saccharomyces cerevisiae S288C
Database: Gene Ontology annotations
Description: The anaerobic chemical reactions and pathways resulting in the breakdown of glycerol, yielding energy in the form of ATP.
Identifier: GO:0019588
Synonyms: glycerol fermentation
Parent terms: is a fermentation; is a glycerol catabolic process
Aspect: biological process
Evidence codes: IEA electronic annotation

Genes annotated directly (2):
- DAK1 (dihydroxyacetone kinase): involved in, IEA
- DAK2 (dihydroxyacetone kinase): involved in, IEA
